# sphinganine metabolic process

Organism: Rattus norvegicus
Source: Gene Ontology annotations
Aspect: biological process
Evidence codes: IBA biological aspect of ancestor; ISO sequence orthology

The chemical reactions and pathways involving sphinganine, D-erythro-2-amino-1,3-octadecanediol.

Genes annotated directly (1):
- Degs2 (delta(4)-desaturase, sphingolipid 2): acts upstream of or within, ISO | involved in, IBA

Further genes annotated to more specific terms (2):
- Sptlc1 (serine palmitoyltransferase, long chain base subunit 1)
- Sptlc2 (serine palmitoyltransferase, long chain base subunit 2)

Identifier: GO:0006667
Synonyms: dihydrosphingosine metabolic process; dihydrosphingosine metabolism; sphinganine metabolism
Parent terms: is a diol metabolic process; is a sphingoid metabolic process
Child terms with annotated genes: sphinganine biosynthetic process (2)
